GO term: extraction of mislocalized protein from mitochondrial outer membrane
Species: Gallus gallus
Database: Gene Ontology annotations
Description: The removal of a mislocalized protein from the mitochondrial outer membrane.
Identifier: GO:0140570
Synonyms: extraction of mislocalized protein from outer mitochondrion membrane
Parent terms: is a extraction of mislocalized protein from membrane
Aspect: biological process
Evidence codes: IBA biological aspect of ancestor; IEA electronic annotation

Genes annotated directly (1):
- ATAD1 (ATPase family, AAA domain containing 1): involved in, IBA; IEA
